familial cavitary optic disk anomaly
Homo sapiens, GenCC gene-disease validity submissions

Identifier: MONDO:0012687

Genes (1):
- MMP19 (matrix metallopeptidase 19): limited (unknown, Laboratory for Molecular Medicine); supportive (autosomal dominant, Orphanet) PMID:25581579
